PMC10130049-41419 2023 5769 MOESM8 ESM.xlsx-Sheet1-siY Up
Homo sapiens, Enrichr library Rummagene signatures

Study: PMC10130049
Set type: gene sets mined from supplementary tables of open-access papers
Resource: https://rummagene.com/

Labelled up (20):
TRPV2, CYTH4, CAPN11, SLC45A1, FSIP2, TLR6, CA9, PI16, NRG2, C1RL, CSF1R, PROM2, NCOR2, INSYN2A, TIMP4, PTPN22, MYH15, SNCG, CALHM3, DNAH1
